Organism: Homo sapiens
Source: TFLink, small-scale evidence

Targets (1):
- UPF1 (UPF1 RNA helicase and ATPase): inferred by curator [TRRUST]; PMID 29087512, 25053839

Transcription factor: SMG6 (SMG6 nonsense mediated mRNA decay factor)
